RAP2.2 (AT3G14230)
Arabidopsis thaliana, AGRIS AtRegNet

Confirmed direct targets, PMID 25533953 (1):
PHB
